Transcription factor: HSFX1 (heat shock transcription factor family, X-linked 1)
Species: Homo sapiens
Database: ChEA3, GTEx co-expression library
Content: the 300 genes whose expression follows the factor's most closely across GTEx samples

Co-expressed genes (300):
TMEM242, RAB9B, PDK2, GIN1, SGCD, C3orf18, COQ3, AKAP6, PLN, SLC25A12, LARGE1, RCAN2, MRPL10, MSRB2, SMIM8, NDUFAF4, SIRT5, SOBP, CASQ2, SLC25A4, SUCLA2, RBM18, COXFA4, DUSP3, PTBP1,
FHOD3, ZNF835, TTC1, FBXL17, EIF4A1, LDB3, KIFBP, YAF2, AKTIP, PDLIM5, C22orf39, LYSMD1, CISD1, COQ10A, PPP3CB, IDI2-AS1, FRY, HSPB7, TMOD1, HACD1, MRPL35, RILPL1, PCDHGA1, CKMT2, PLPP7,
PRKACA, SRL, NDUFA12, SLC25A11, TCAP, PRKN, TIMM21, ECSIT, DPF3, HNRNPF, SSPN, AMIGO1, TIGD7, MYOM1, VDAC3, DNAJC19, ISCA1, NDUFB10, ZNF32, LINC01128, KGD4, EIF1B, STAU2, HSPB2, MTFMT,
KLF12, CFL2, TNNC1, GFOD1, ZNF25, ZNF174, SYNPO, SNAPC5, MYOM2, SNAPIN, ZSCAN16-AS1, H2AZ2, DDO, GPD1L, ATP5PF, BCDIN3D-AS1, HIKESHI, MOCS2, COX7A1, RNF41, TTC7B, NIPSNAP3B, CBX7, MYOZ2, UBL4A,
DCUN1D2, EPDR1, MDH1, HEY2, DHX15, OXCT1, TRIM23, UBE2D4, FABP3, ATPAF1, MYL3, APOO, DENND5B, MYL2, SMPX, EIF4E3, HRC, NDUFB3, CTNND1, FILIP1, TOMM40L, EXTL3, ZNF285, ACTN2, PPP1R3F,
SRSF9, NDUFB6, NFU1, MYOM3, EEF1A2, KYAT1, CCDC127, GOT1, PDE4DIP, PRKAA2, NDUFA1, TUBA8, ZNF41, CAMK2D, MIEF2, ACO2, NDUFA8, UQCRB, TARS3, NDUFA6, NECTIN2, GARNL3, NEXN, NNT, DUSP26,
UQCRHL, ZNF271P, NDUFA5, AP1G1, SNRNP25, SLC25A34, SORBS2, COMMD7, NDUFC1, PPM1K, NDUFB5, FAM110B, SMARCD3, IDH3A, MYH7, FXR2, PLPBP, PIP4P2, FUNDC2, NDUFS4, DMAC1, ORC4, TMEM143, HPF1, BRMS1L,
ZNF217, SMYD1, ITGB1BP2, GOT2, MKKS, F11R, MOV10, AK1, MFN2, RUSC2, PDE3A, POPDC2, TOB1-AS1, RYR2, NDUFS1, CDS2, ATP5MK, APH1A, PABPC1, UQCR11, INTS14, PKIA, FAM138A, NDUFS7, MLYCD,
RHOQ, COX6B1, CEBPZOS, KBTBD12, NIPSNAP2, ANKMY2, MRPL1, PDHX, LSMEM2, SLC8A1, SRSF2, RSRC1, FAM50B, USP28, TRAF4, NDUFAB1, FNDC5, RBBP8, ZNF362, EML4, KRABD2, NDUFAF1, INPP5A, MB, RPS12,
PTGES3L, ATP5ME, DIRAS1, COX7B, MYH7B, LINC01505, DMAC2, SELENOW, ILF2, NDUFB2, NPY6RP, SATL1, SHISA4, ANK1, SGCB, KBTBD3, NUDT4, JPH2, ATP5MC1, NDUFB1, CAP2, OGDH, CSDC2, TMEM126A, ATP5PO,
ZSCAN26, IST1, DUS3L, HNRNPK, ANKLE2, ADPRHL1, ISCU, UQCR10, SGCA, PAK4, TIMMDC1, SNTA1, SGCG, FITM1, LYRM7, MIR4458HG, ARL6IP5, NRF1, ZFPM2, FAM217B, PLCL2, PDHB, MRS2, ANO5, PFDN1,
NDUFAF5, SMCO1, MAPDA, MIR526B, HSPB6, COX6A2, FXYD1, PDHA1, FYCO1, KLHL31, AP4S1, UQCC6, VWC2, SMIM30, CYCS, MIR877, TATDN3, IMMP1L, DTWD2, TTC33, COQ7, WBP4, PLCXD3, CACNA2D1, BAZ2A
